Seckel syndrome 1
Xenopus laevis, Alliance of Genome Resources disease annotations

A Seckel syndrome that has material basis in homozygous or compound heterozygous mutation in the ATR gene on chromosome 3q23.

Identifier: DOID:0070007
Synonyms: microcephalic primordial dwarfism 1; microcephalic primordial dwarfism I; nanocephalic dwarfism; SCKL1; Seckel-type dwarfism
Parent terms: is a Seckel syndrome; is a microcephaly; is a Facies; is a Dwarfism
Evidence codes: IEA electronic annotation

Associated genes (1):
- atr.L (ATR serine/threonine kinase L homeolog): implicated via orthology, IEA based on ATR (Hsa)
